Organism: Mus musculus
Source: Alliance of Genome Resources disease annotations
Evidence codes: IEA electronic annotation

Associated genes (1):
- Ctnnb1 (catenin beta 1): implicated via orthology, IEA based on CTNNB1 (Hsa)

Disease: pilomatrixoma
A tumor composed of cells resembling those of the hair matrix, which undergo 'mummification' and may calcify. It is a relatively uncommon tumor, which may occur at any age from infancy. The majority of patients are under 20, and females are affected more than males. The lesion is usually a solitary deep dermal or subcutaneous tumor 3-30 mm in diameter, situated in the head, neck, or upper extremity. (From Rook et al., Textbook of Dermatology, 4th ed, p2401)
Identifier: DOID:5374
Synonyms: benign pilomatricoma; benign pilomatrixoma; Calcifying Epithelioma of Malherbe; Epithelioma Calcificans Of Malherbe; Malherbe calcifying epithelioma; pilomatricoma
Parent terms: is a hair follicle neoplasm; is a Basal Cell Neoplasms
